Organism: Mus musculus
Source: miEAA, miRTarBase mature

microRNAs (3):
mmu-miR-149-5p, mmu-miR-301a-3p, mmu-miR-9-5p

microRNA set: Nkrf
